Transcription factor: FOXC1 (forkhead box C1)
Species: Homo sapiens
Database: ChEA3 tissue library, muscle
Content: genes co-expressed with the factor in samples of this tissue

Co-expressed genes (300):
RPS2, BARHL2, CRYGD, ZIC5, CSNK1E, RADX, SPDYC, RP6-24A23.6, MNX1, IRS4, NKX2-8, CKMT1B, PDX1, CDC7, NKX2-1, RBM11, SFTA3, CBY2, RP5-862P8.2, ZIC2, EXO1, DLX4, FOXG1, DMBX1, FOXB1,
H2BW1, MAP7D2, HOXD13, FANCD2, GLA, GSTM3P1, FANCI, NKX2-2, BEX5, CARMIL3, RFC5, CDT1, CKMT1A, RP11-746P2.3, PLAC1, USP1, SLAIN1, PRR14, HMX2, CDC25A, HMGN2, FOXRED2, NUP62CL, GFI1, CDK2,
RPS4X, ZNF503, PRSS30P, BLM, FANCA, PYGL, NKX2-4, UTF1, NMU, AP000936.1, PHGDH, MAGEB2, NUP210, RNF138, RP11-819M15.2, DTL, UPF3B, PRDM13, MAPK8IP2, DHFR, MYBL2, RNF40, ASF1B, GLB1L2, RFC3,
ASNS, E2F2, RPL8, EME1, CASP2, RNASEH2A, YARS1, RECQL4, LBR, HDAC1, CDC45, PARP1, NCAPG2, PCNA, HEY1, ZWINT, RPL4, EEF1G, CD19, C1orf35, RRP1B, HMGN1, RPL36A, SYNGR4, RHBDL3,
EDARADD, TMEM106C, NCAPD3, SCML2, ARF1, LIG1, CDC6, DCLRE1A, TIMELESS, HMX1, MCM3, SMC1A, DDX12P, HAUS6, CBS, ANKRD34B, ERO1B, RAD54L, RPL7A, TP73, KLRG2, MYT1, CAMKV, MCM4, LARGE2,
DONSON, BCOR, RAB6D, AGK, TICRR, GRID2IP, ACAD11, NUP205, GPRASP2, RP11-599J14.2, TUBB8B, RAD51AP1, ALG6, COCH, SLC25A35, E2F6P4, EN2, GRK6, HOXD10, ZBTB33, PMAIP1, PKMYT1, YTHDF2, NEMP1, ZIC3,
P2RX2, SEPTIN3, PPP1R8, MAD2L1, HOXA5, TROAP, RFC2, H1-0, PRC1, SLC35B4, HPRT1, MZT1, NKRF, SLC27A2, BORA, AC007919.18, SRP9, CALCB, RBBP7, RAC3, RDM1, SCML1, SASS6, GDI1, TCOF1,
FMR1, RBBP4, MOSPD1, SMIM45, NUP133, GLO1, RPSA, CDCA5, ATF4, DDX11, MCM2, GPR27, NUSAP1, SNRPB, POU4F1, CHTF18, MAGEB18, YWHAE, RCC2, RUMY4, JPT2, SEPHS2, FANCG, RFC4, SP9,
MAP7, RBBP8, PAX9, DSN1, HNRNPA1, RPL39, RRM2P3, BEND4, IQGAP3, RP11-659G9.1, MCM10, POU3F2, HMGN2P31, CCSAP, RHOXF1P3, RP11-22B23.1, POM121L2, FEN1, GPR180, KCNB2, CRYGFP, SESN2, NCAPH, CENPU, INTS14,
SMC4, SF3B2, VHL, CNOT6, NT5C3B, RPL7L1, TUBBP5, MCM7, ASNSP1, EEF2, XRCC6, TOMM20, TUBA1B, FBXO5, CDK1, PRELID1P1, SNX10, SUZ12, MDC1, TRIM11, ERCC6L, MMD2, DARS2, TAF5L, LRCH2,
PABIR2, GINS1, FOXM1, AC091654.7, ZBED10P, MIS18A, TMPO, OTX1, TP53, PRPS1, RUMY2, DIS3, MAZ, ESPL1, DUSP9, SSRP1, HMGN2P6, RP11-889L3.4, IPO9, CCT4, POLA2, RCCD1, HES4, TCF19, PRSS16,
HOXB9, KRTAP19-1, SMKR1, GEMIN4, SMARCD1, BRCA1, BEX2, DEPDC1, HASPIN, MTHFD2, ZNF24, NEIL3, DESI2, EMX1, PTMA, RFWD3, MCM6, RPL29, KHDRBS1, ISL2, CENPH, MEN1, RMI2, TXLNG, RPL5
